# spib

Organism: Homo sapiens
Source: Harmonizome dataset GeneRIF Biological Term Annotations
Set type: biological term
Association: gene-biological term associations from literature-supported statements describing functions of genes
Measurement: association by literature curation

Spi-B transcription factor (Spi-1/PU.1 related). The protein encoded by this gene is a transcriptional activator that binds to the PU-box (5'-GAGGAA-3') and acts as a lymphoid-specific enhancer. Four transcript variants encoding different isoforms have been found for this gene. [provided by RefSeq, Sep 2011] (NCBI Entrez Gene Database, 6689)

Genes (19):
IRF4, PRDM1, CLEC16A, TCF4, NOTCH1, BCL2A1, DLL1, IFNB1, EHF, SPI1, CRBN, ETS1, XBP1, SOCS1, ETS2, GATA3, NR3C1, HCK, SPIB
